negative regulation of epidermal growth factor receptor signaling pathway
Gallus gallus, Gene Ontology annotations

Any process that stops, prevents, or reduces the frequency, rate or extent of epidermal growth factor receptor signaling pathway activity.

Identifier: GO:0042059
Synonyms: down regulation of epidermal growth factor receptor signaling pathway; down-regulation of epidermal growth factor receptor signaling pathway; downregulation of epidermal growth factor receptor signaling pathway; negative regulation of EGF receptor signaling pathway; negative regulation of EGF receptor signalling pathway; negative regulation of EGFR signaling pathway
Parent terms: is a regulation of epidermal growth factor receptor signaling pathway; is a negative regulation of ERBB signaling pathway
Regulates: negatively regulates epidermal growth factor receptor signaling pathway
Child terms with annotated genes: epidermal growth factor catabolic process (1)
Aspect: biological process
Evidence codes: IBA biological aspect of ancestor; IEA electronic annotation; ISS sequence or structural similarity

Genes annotated directly (4):
- PTPRJ (protein tyrosine phosphatase, receptor type J): involved in, ISS
- ZFYVE28A (zinc finger FYVE-type containing 28A): involved in, IBA; IEA
- CBL (Cbl proto-oncogene): involved in, IBA; IEA
- ITGA1 (integrin subunit alpha 1): involved in, IEA; ISS

Genes annotated directly: involved in, IEA (4):
- DUSP3 (dual specificity phosphatase 3)
- EGFR (epidermal growth factor receptor)
- PTPN2 (protein tyrosine phosphatase non-receptor type 2)
- RNF126 (ring finger protein 126)

Genes annotated directly: involved in, IBA (6):
- CBLB (Cbl proto-oncogene B)
- SPRY1 (sprouty RTK signaling antagonist 1)
- SPRY2 (sprouty RTK signaling antagonist 2)
- SPRY3 (sprouty RTK signaling antagonist 3)
- SPRY4 (sprouty RTK signaling antagonist 4)
- ZFYVE28B (zinc finger FYVE-type containing 28B)

Further genes annotated to more specific terms (1):
- RAB7A (RAB7A, member RAS oncogene family)
